Mendelian susceptibility to mycobacterial diseases due to complete IL12RB1 deficiency
Homo sapiens, GenCC gene-disease validity submissions

Identifier: MONDO:0013955

Genes (1):
- IL12RB1 (interleukin 12 receptor subunit beta 1): strong (autosomal recessive, Labcorp Genetics (formerly Invitae)) PMID:9603733 PMID:12591909; supportive (autosomal recessive, Orphanet); strong (autosomal recessive, PanelApp Australia) PMID:9603732 PMID:9603733
